AKAP8
Homo sapiens, Harmonizome dataset Pathway Commons Protein-Protein Interactions

A kinase (PRKA) anchor protein 8. This gene encodes a member of the A-kinase anchor protein family. A-kinase anchor proteins are scaffold proteins that contain a binding domain for the RI/RII subunit of protein kinase A (PKA) and recruit PKA and other signaling molecules to specific subcellular locations. This gene encodes a nuclear A-kinase anchor protein that binds to the RII alpha subunit of PKA and may play a role in chromosome condensation during mitosis by targeting PKA and the condensin complex to chromatin. A pseudogene of this gene is located on the short arm of chromosome 9. [provided by RefSeq, May 2011] (NCBI Entrez Gene Database, 10270)

Link: http://www.ncbi.nlm.nih.gov/gene/10270
Set type: interacting protein
Association: protein-protein associations from low-throughput or high-throughput protein-protein interaction data
Measurement: association by data aggregation

Genes (1437):
TRABD ROCK2 CDC73 ARCN1 CCT7 SLC27A2 BYSL TMEM214 SF3B2 SSB ACIN1 DRG1 BAG2 RPL26L1 SLC25A12 MYH14 NARS1 MCM3 SRSF6 NDUFS3 RPN2 NOP16 SHOC2 ABT1 SATB2
UBE2N ACADS SEC23A ETV3 KPNA2 MYO15B HNRNPA3 KDM1A RBM15 HHIP ATAD2 SKP1 PRP4K PSMA4 GPATCH4 ZMYM2 NRIP1 TOP2A PMF1 MYC NUP107 FBL TOP2B PHGDH MCM5
DAP3 STK24 RBM17 SRSF5 SRPK1 H1-5 HNRNPH2 RPL10 P4HB DIDO1 SND1 EPS8L2 RPF2 HNRNPDL SERPINB4 ARF4 SLC25A42 LGALS7B CDC16 DNM1L EIF3F USP7 CCT3 ABCB7 SPOUT1
TSG101 DYNC1LI2 XPO5 SRP72 WDR74 RBM10 MELK HNRNPA1 KIF21A ETFA HCFC1 ZNF462 SNAPC4 TOP1 HAUS7 MSH2 DPM1 FANCD2 SEH1L NOM1 RPP30 RRS1 LARP1 NOP9 CAD
SMARCD1 EEF1B2 SF3A3 HNRNPM CDYL ARAF RBM34 RPA1 RPL8 EIF3C HKDC1 ITGB1 P4HA1 EMG1 ENAH GTF3C5 ARID1A TSR1 ECSIT ZCCHC3 PES1 ATAD3A CLTC SH3BP4 MYBBP1A
RPL27 ERCC3 SEC61A1 TFPI ZBED4 ERAL1 MYLK2 AFAP1 RPS13 HSPA1B UTP3 UBAP2L USP39 KHDRBS1 MLF2 TUBA4A NOC2L ABCF1 TLN2 ACTC1 TWF1 PNO1 UBC DBN1 MAGT1
TF MCCC2 SF3B4 MRPS28 EIF4G1 RFC2 PSTPIP2 SNRPE GEMIN6 RPL21 PRRC2C CBX3 ANAPC2 FXR2 DNM2 ETF1 PSMA5 UTP4 LUC7L2 GSN NIPBL PUM3 AKAP8L CHD8 DECR1
HADHB RANBP2 CAPG MED1 AGPAT5 HSPH1 ANXA11 RTRAF NELFCD CWF19L1 MTFMT DBR1 BMS1 CCND2 RPL12 VARS2 NOP58 PEG3 TUBGCP2 GNL3 ARL1 NUP205 CYC1 RNMT RPN1
SNRNP200 BMI1 CCAR1 H3C2 RBBP4 ZBTB7C IMPA1 ZC3HAV1 SENP3 SMTN ATP9A RBSN ACTL6A QARS PDLIM7 NUDC ZWINT POLR1A ACTR3 PMM1 SRRM2 YWHAE UTP6 SLC25A6 FGFBP1
ERLIN2 HSD17B12 NSF PPP2R1A SLC25A10 RFX5 HACL2 ESR2 H2BC12L RPSA ARSB CCNB1 MOV10 MRPS18B CBFB CNOT10 ZC3HC1 ATP2A2 EIF3D SRSF2 HNRNPK TTF2 GANAB DDX27 EXOSC10
PTBP1 UMPS MRPL41 TUBB TAF5L LRRC40 SETX DHCR24 EIF4E GTF2I CCND3 ALPI LPCAT1 CDK2AP1 RACGAP1 PICALM CHCHD3 INCENP SGPL1 NUP133 CIRBP UCHL5 XAB2 SLC25A13 PABPC1
CHEK1 MYO9A TXN GNB3 PFKP HNRNPR NOC4L PYM1 LBR WRNIP1 API5 NDUFA5 MRPL53 ARRB1 ATP5F1C TARS2 SON ELF2 STRAP AQR POP5 SYNCRIP NUP85 ENOX2 NSL1
AHCTF1 PAXBP1 ALDH18A1 SUN2 GCN1 HMGXB4 FHOD1 SSR1 SERBP1 STAG1 G3BP2 EPB41L5 EIF3E RCN1 MPHOSPH10 YLPM1 HDLBP CDC27 SUPV3L1 JUP DNAJB2 PSMB5 MRPS22 DUS3L CSNK2B
GNAS ARFIP1 RBMX POLR2I ELP1 EPPK1 RIF1 PPAN DYNC1LI1 RBM42 CCT5 PSMD2 YTHDF2 EIF2S1 FBXW7 PLEC ATP1A1 CCND1 GNB4 IPO5 PUS7 HPSE MRPS31 GRWD1 TUBB4B
UBE2S MRPS27 PNN HMGB2 PCBP1 NAA38 RPL17 RPL26 DDX23 BAIAP2L1 DEK PGAM5 PAK4 SMC3 PRKAR2A NRG1 EIF4ENIF1 MYO1C MRPL9 DDX3X TRMT6 RBM12B-AS1 RPS16 KANSL1 GULP1
RPS18 NCAPD3 MYL6B H4C6 HSPB1 MARK2 ATP5MF SEC61B HNRNPCL1 ERCC1 NRF1 ATXN2L CUL1 RPL28 MRPS34 DDB1 RPL22 RBM19 MYH7B DDX56 UBTF TCOF1 BRI3BP PELO HNRNPL
H2BC13 FUBP3 BPTF CGN CHLSN GUF1 RPS7 EP400 USP10 MYL6 PTBP2 NIPSNAP1 CDKN2A NDUFS1 SPTAN1 CDC42 MRPL18 CDK9 PML RFC5 WDR36 BRD7 FN1 TRMT2A SYNE2
NONO RPS27L TTC21B SNX12 SFI1 S100A7 BUB1 CEPT1 UTP14A LARS1 RALY CSNK2A1 MRE11 PSMD13 CPSF6 SYMPK TBL2 DMAP1 NUP98 RAB13 TRMT112 VPS51 GCDH UPF1 RCN2
CALM1 PKN2 SPTBN1 IRS4 RPS9 APEX1 INTS6 RPL38 IMP3 NOP56 RPLP2 UNC45A PRPF19 UBE3C PRPF3 RAVER1 DNAJB12 IQGAP3 RRP1B SMU1 TCF7L2 DDX42 RFC4 POLR1C SUPT16H
PSMA1 HSPA12A RRP12 CASP3 YBX2 RBM45 H1-2 EBNA1BP2 ASS1 PTPN23 POLR3D NBN SLC1A3 CHCHD1 GNB1 MTREX TNPO1 PSIP1 XPO1 MDN1 BRD2 CNTRL TUBA1C RPS3A RPS3
IPO4 RPLP1 TSLIG3B MYH7 NEBL MRPS12 PCLO KIF11 DHX15 CHD1L NAT10 EIF4B SMPD4 PKP3 OBI1 PCNT RPL32 CPSF3 MPP2 EFTUD2 NCAPH IQGAP2 SMARCC2 IK DHX16
CWC15 PELP1 CNOT1 PSMD12 OAT SNRPD2 ATP5F1A DNAJC9 ZNF787 HDAC1 PSMA2 TPX2 MZT2B HSPD1 PSMD4 CAMK2D SMARCA1 MYH9 RPLP0 CNP NDUFA8 THAP1 HIP1R MAD1L1 E2F3
AIFM1 CCT2 TRIM21 EEF1G TCERG1 GPD2 SLTM ATG2B CXXC1 ESYT1 U2AF1 MTA2 LMO7 PPP6R1 RELA RPL7A DNAJA3 GNB2 EIF3H RAD18 UTP23 DNAJB11 POLRMT MRPL48 RPL37A
NME1 HASPIN EXOSC4 RBM14 IDH3B MRPS9 HSP90AB1 POM121 HEXIM2 AURKB IRAK1 CNOT12 DPY30 EIF2S2 CHERP ACOT9 CTNNA1 VPS33A PUF60 LRRC59 RBBP5 RBM39 HNRNPA0 HIRA CKAP5
IMPDH2 SRPK2 SDF2L1 USP24 WDR18 MOGS WDR5 PARVB WDR33 HNF4A PYCR3 CDK1 HSPA6 MKI67 WRN HS2ST1 RBM28 EXOC2 PSMA7 MED12L PSPC1 MRPL40 TUFM CTSB DDX6
MACF1 HIPK4 LGALS1 HUWE1 SMC4 GNL2 PPT1 RXRB CDKN2AIP NUF2 SLIRP SUCLG1 STAG2 RPS12 NF1 LAS1L PRKDC SRSF11 INTS3 ZSWIM9 KNL1 ARHGEF1 HIGD1A NUP188 SF3B3
HDAC11 PRPF4 POLD1 DSP RPL11 PLCD3 TUBG1 LRRK2 LAMA5 SLC3A2 SRP14 AMY1A ERBIN AGPS PHIP NUP153 RPL29 HELLS RDX PTBP3 RNH1 CDC23 HNRNPH1 HMGB3 SRRM1
MTDH TMPO PSMA3 NELFE SEPTIN9 EIF3B PRCC SPC24 COPG2 TJP2 RPL13 BRD4 NSUN5 SMCHD1 CPSF2 SUMO2 YWHAB SURF6 ARHGEF2 U2SURP GOLGB1 GTF3C1 POLR1E TARDBP PLRG1
BUB1B DYNC1H1 GTF3C3 KCTD12 PHLDB2 NKRF RPL27A LONP1 CLINT1 TRMT61A DHX9 DDX41 MMS19 EMD DDX50 CTPS1 SREK1 POLR2E NDUFAF3 ATP5PD HSP90AA1 DDX28 UBR5 ETV5 POLR1G
TRAP1 VPS13D EDC4 TUBGCP4 FARP1 PPP1R10 DHX33 TOX4 COIL FTSJ3 MARS1 DDX47 POLR2B TRRAP ACSL3 RPS15 SEC24C ANLN UTP18 SSR4 HACD3 SLC16A3 MCM2 SNRPD3 SP1
MVP LARP7 RBM26 MTA3 FUBP1 WNK4 ZNF326 NOA1 KMT2A NCAPG IGF2BP1 FERMT1 SRPRA TMEM109 SCRIB SDAD1 HNRNPU NME2 MSH6 SLC27A4 TECR FLNB RAF1 FXR1 GPAM
PPP6R3 SRP68 PUM1 IARS1 BZW1 KHSRP HSPA9 SNU13 KANK2 ALKBH7 EPRS1 PSMC5 SMC2 CCDC9 CLPB ACTG1 MAP2K4 FHL2 RPL5 USO1 CAPZB MYO1B EEF2 ZNF281 SRSF9
H2AX H1-1 LRRC1 MED16 PTCD3 RAD50 TPR EIF5B ECT2 RPS15A RSL1D1 IGF2BP3 ALB RCOR2 RPS23 QPCTL PSMB3 BUB3 RPS29 ZFR SHC1 SMARCA5 EIF2S3 HSPA1L DNTTIP2
NOLC1 POLR3E EIF4G2 PURB STAU1 SQOR RUNX1 HNRNPH3 RBM4 DNAJA2 PCBP2 AGO1 RPL35 PPRC1 HNRNPA2B1 GTF3C4 SUGT1 POLR3A BAZ1B SF3A2 GEMIN4 YWHAQ VPS41 SPC25 ORC2
DICER1 TFRC SLIT2 LIN28B SMARCC1 HMGB1 HNRNPF SRC BTAF1 CKAP4 RB1 MED4 CDC20 HSPA8 ANXA2 MAPKAP1 MICU2 TBL1XR1 DDRGK1 MAPKAPK2 GPS2 CCDC124 BDH1 ZNF512B SLC25A5
PPM1D RPL4 MCM7 DOCK8 ACSM2B RFX1 TSLIG3A PSMD11 TLN1 NELFB CCT4 RNF32-DT EHD4 PDCD11 AGBL1 EWSR1 MRPL12 NPLOC4 ESR1 MICU1 IPO13 TFAM ACOT8 SPTBN2 CEBPZ
PABPN1 KARS1 NDC80 NCOR1 KMT2B HDAC2 SNRPA MRPS17 SF3B5 HLTF IKZF1 MAGEE2 KRT14 SNX2 EIF3A RPS2 SCD DHX30 PSMC6 EML4 TRMT1L ACLY NPM1 CDIPT EIF2D
IDH3A H1-10 HEXIM1 ACTB DDOST OPA1 ELAVL1 RPL24 ASPH UFL1 NUDT21 POF1B PSMC3 EIF4A3 ALDH1B1 NMT1 IMMT EIF4G3 PUS1 TRUB1 H3-3A ADGRF5 LIMA1 U2AF2 ATP5F1D
DDX17 SCFD1 RCOR1 RFC3 NABP2 FAF1 RPL3 MSH3 TMEM33 KIF4A EHHADH CAPZA1 AFG2A ANXA7 FASN RPS6KB2 RPS10 RTCA RPS8 TANC2 YEATS4 SRP54 EPB41L1 RUVBL2 FASTKD2
GTF3C2 TMOD3 TSN UBR2 PPFIA1 DDX21 MATR3 DDX3Y CCDC86 CCT8 MYO6 EEF1A1 RPA2 AIMP2 INTS8 PLOD3 BRD8 EXOC4 TADA2A DNAJA1 P3H1 RPS4Y1 RBM7 UBL4A EIF2B4
DARS1 RFC1 PURA LRPPRC SNRPC RHOT1 SNW1 RBBP7 CUL3 LIMS1 ETV6 ZFP91 RPS14 MYCBP2 SF3B1 AP2A1 CHTF18 DCTN2 ERCC6L G3BP1 LRRC47 FIP1L1 PSME4 FLNA RPL36A
KRT1 RPL6 HSDL2 BCR TTC27 SCHIP1 RPS26 DEPDC7 TKT PSMD3 RNF17 MIDEAS TCP1 SNRPA1 VMAC NUMA1 RPS20 EIF3G PABPC3 PTGES2 BCAS2 KRT9 SMC1A RARS1 CALU
OXSR1 ESF1 DDX55 GCC2 GTPBP1 PEG10 RNF2 HBS1L PARVA DOCK5 LAMB1 DDX18 ATP5F1B LMNA MRPS15 RPL31 RPL23 DNAJC13 SRPRB EXOC5 ADIPOR1 ALYREF HNRNPUL1 EIF3M ERC1
FEN1 GMPS MAP4 FAM120A HNRNPC SUMO1 SRSF7 XRCC6 BID EIF3L IDH3G S100A8 RCC1 EIF3K ARGLU1 MRPS26 RPS25 PIP4K2A VIM DHRS2 EIF2A RPA3 SNRPD1 TCF12 CNOT3
XPOT DIAPH1 SNRNP70 SHROOM3 HEATR1 HSD17B4 ILF2 SFPQ AGO2 DKC1 MYO1D NIBAN2 CPSF1 CDC5L GCFC2 PSMC1 AFG3L2 THEM6 SERPINH1 POLR3C MLLT1 ILF3 LACTB NEFH TFIP11
PRPF6 DDX46 DIMT1 PWP1 SOX15 NOC3L L3MBTL3 SQSTM1 GEMIN2 ZNF121 CSDE1 VPS33B RTCB POLG ZC3H4 CHD4 EIF4H MAP2K7 PRPF8 SIN3A PSMC2 COPG1 THBS1 SCAF8 SLC25A3
DHCR7 SYNE1 BARD1 LUC7L TJP1 CTNND1 MED17 PPP1CA SRRT MAIP1 STAT3 ANAPC1 POLR2C DNAH2 PECR THRAP3 HSP90B1 GAPDH TNFAIP2 NDUFS2 ITPK1 EHD1 NAP1L1 ADNP COPB1
CSTF3 CPT1A PTRH2 CTNNB1 KAT2A AHNAK DDX1 EXOSC6 PSMD1 FOSL1 GTPBP2 EEF1D ABCF3 EZH2 UBA5 MED12 ACTR1A GEMIN5 SEC16A IQGAP1 CAND1 HP1BP3 RPS4X SRSF4 PARP1
NOP2 UBB GTPBP4 LYAR INTS5 TIAL1 DDX19A MYH4 MRPS2 WDR77 PFKM EXOSC5 RHOT2 NUCLEOLIN RPS6 SNRPB2 LSM14A XRN2 GPKOW XRCC5 SLC2A1 SF3A1 DSN1 MAP7 MRPS23
EIF4A2 ZNF300 TP53 H1-4 HARS2 RBM3 DDX52 NCAPD2 TRIM23 ZNF148 RNF130 CSE1L RPL23A CAVIN1 SEMG2 ASF1A MARCKS SRSF3 CPSF7 ME2 MRPL15 TRIP13 HSPA5 SFXN2 UBE2M
LARP4 RPL36AL TAF15 XRN1 RPS6KA4 SMARCB1 TRIM29 POLR2A NUP155 SMARCE1 LUC7L3 NCOA3 NUP93 RANGAP1 RPS17 SLC25A4 SCYL2 SSUH2 ATP5PB PSMB4 LENG9 CLASP1 IFI16 RIMS2 FUS
DTYMK MRPS14 HNRNPAB ZC3H15 SNRNP40 EPB41L3 POP1 GOLGA2 TFB2M SLC25A1 FAR1 NSUN2 NOP14 GATAD2A TNXB INTS1 EXOC7 HJURP PGAP1 EPS15L1 GTPBP10 PHF5A CDCA8 EHMT1 MRPS35
POLE HNRNPA1L2 C1QBP SMARCAD1 DDX39A FANCI TRIM28 PNPLA6 NACC1 SLC25A11 CAVIN3 NOP53 GSDME COPA SART1 SCAF4 UBN1 DDX5 KPNB1 BCLAF1 PSMC4 RBM22 AASS ATP2A3 SFN
EIF3I CAPRIN1 RPS27 ZC3H18 CCN1 RPS24 TUBGCP3 NCCRP1 PTPN14 AP2M1 ANAPC7 RPL18 RPL10A ACTN1 SRSF1 SFMBT1 PLOD1 NELFA MRPS16 AKAP1 MYPN DDX20 MYO9B RBMS2 GLYR1
YBX1 SMN2 MRPS7 FOXP1 RPL36 AIMP1 RUVBL1 DDX39B STK31 COPB2 RPL15 RPL13A IPO9 ESYT2 BAZ1A DDX54 UBA52 ZNF638 PABPC4 TRIP12 CTCF PPP6C KIF2C RNGTT MAX
MRM1 UPF2 ASH2L PGD HADHA SPTLC1 NOTCH3 SUB1 VPS36 PSMB1 MYH13 HNRNPLL NEK9 STAB1 DNAJB6 UBR3 YME1L1 RPL7 BACC1 STT3A SARS1 CCT6A SRP9 HNRNPUL2 FBXW8
CARD10 CNBP SPEN DAZAP1 EIF4A1 DHX38 SSBP1 AP1B1 IPO7 RPL18A COPS5 RRP1 FMR1 ORC3 LUZP2 SPATS2L RPL19 IGF2BP2 RPS28 HNRNPD HIC2 MYO5C RBPJ RPS11 RPL14
DOK6 ACTR2 DDX19B YBX3 ZC3H11A NFKB2 PIP NDUFA10 PRMT1 LRWD1 PLK1 KPNA4
